Organism: Homo sapiens
Source: Enrichr library Azimuth 2023
Set type: marker genes of a cell type
Resource: https://azimuth.hubmapconsortium.org/

Genes (9):
NELL1, NR2F2-AS1, ADAMTS19, VIP, NR2F2, COL9A1, CALB2, KCNH8, SLC6A11

Gene set: Motor Cortex-cluster-VIP+ SCML4+ Layer 1-2 GABAergic Neuron
